Organism: Mus musculus
Source: miEAA, GO Annotations indirect mature

microRNAs (36):
- mmu-miR-129-5p
- mmu-miR-1306-5p
- mmu-miR-136-5p
- mmu-miR-149-5p
- mmu-miR-15a-5p
- mmu-miR-17-5p
- mmu-miR-181a-5p
- mmu-miR-199a-3p
- mmu-miR-199b-3p
- mmu-miR-26a-5p
- mmu-miR-297a-5p
- mmu-miR-297b-5p
- mmu-miR-297c-5p
- mmu-miR-301b-3p
- mmu-miR-3100-3p
- mmu-miR-335-3p
- mmu-miR-340-5p
- mmu-miR-377-3p
- mmu-miR-448-3p
- mmu-miR-466d-5p
- mmu-miR-466h-5p
- mmu-miR-466i-5p
- mmu-miR-466j
- mmu-miR-466k
- mmu-miR-466l-5p
- mmu-miR-466m-5p
- mmu-miR-466n-5p
- mmu-miR-471-3p
- mmu-miR-488-3p
- mmu-miR-542-3p
- mmu-miR-547-3p
- mmu-miR-669i
- mmu-miR-669j
- mmu-miR-669m-5p
- mmu-miR-7b-5p
- mmu-miR-9-5p

microRNA set: L-aspartate import across plasma membrane (GO:0140009)
